Compound: WAY-334057
Species: Homo sapiens
Database: Probes & Drugs

Targets (5):
- HPGD (15-hydroxyprostaglandin dehydrogenase): biochemical pActivity 4.8
- MAPT (microtubule associated protein tau): biochemical pActivity 4.4
- HSD17B10 (hydroxysteroid 17-beta dehydrogenase 10): biochemical pActivity 5.25
- ALOX15 (arachidonate 15-lipoxygenase): biochemical pActivity 5.4
- ALDH1A1 (aldehyde dehydrogenase 1 family member A1): biochemical pActivity 4.65
